CUGGACU
Mus musculus, miEAA, miRBase Seed family mature

microRNAs (2):
mmu-miR-378a-3p, mmu-miR-378c
